Organism: Homo sapiens
Source: Harmonizome dataset TargetScan Predicted Conserved microRNA Targets
Set type: microRNA
Association: target gene-microRNA associations predicted using conserved miRNA seed sequences
Measurement: association by computational motif search

Genes (8):
SIX3, CYP46A1, PITX1, RNF111, CCDC140, SYN1, OTP, PAX2

Gene list: hsa-miR-4431
Link: http://www.targetscan.org/cgi-bin/targetscan/vert_70/targetscan.cgi?mirg=hsa-miR-4431
